# signaling

Organism: Caenorhabditis elegans
Source: Gene Ontology annotations
Aspect: biological process
Further genes annotated only to more specific terms: 1957
Evidence codes: IEA electronic annotation

The entirety of a process in which information is transmitted within a biological system. This process begins with an active signal and ends when a cellular response has been triggered.

Genes annotated directly: involved in, IEA (5):
- pde-4 (Phosphodiesterase;putative 3',5'-cyclic-AMP phosphodiesterase pde-4)
- abl-1 (F-actin binding domain-containing protein;Tyrosine-protein kinase;Tyrosine-protein kinase abl-1)
- dlgr-1 (NET domain-containing protein;Protein kinase domain-containing protein)
- lis-1 (Lissencephaly-1 homolog)
- unc-43 (Calcium/calmodulin-dependent protein kinase II association-domain domain-containing protein;Calcium/calmodulin-dependent protein kinase type II)

Identifier: GO:0023052
Synonyms: biological signaling; signaling process; signalling
Parent terms: is a regulation of biological process
Child terms with annotated genes: signal transduction (1839); cell-cell signaling (224)
